Organism: Macaca mulatta
Source: Gene Ontology annotations
Aspect: biological process
Evidence codes: IBA biological aspect of ancestor; IEA electronic annotation

Genes annotated directly (2):
- DDR1: involved in, IEA
- DDR2: involved in, IEA

Genes annotated directly: involved in, IBA (4):
COL4A2, COL4A6, GP6, UBASH3B

GO term: collagen-activated tyrosine kinase receptor signaling pathway
The series of molecular signals initiated by collagen binding to its receptor on the surface of a target cell where the receptor possesses tyrosine kinase activity, and ending with the regulation of a downstream cellular process, e.g. transcription.
Identifier: GO:0038063
Synonyms: collagen-activated RTK signaling pathway; collagen-activated tyrosine kinase receptor signalling pathway
Parent terms: is a cell surface receptor protein tyrosine kinase signaling pathway; is a collagen-activated signaling pathway
